# Glomerular Capillary Endothelial Cell, kidney

Organism: Homo sapiens
Source: Human Reference Atlas ASCT+B tables
Organ: kidney
References: PMID:31249312, PMCID:PMC6597610; https://doi.org/10.1038/s41467-019-10861-2; https://doi.org/10.1172/jci.insight.133267; https://doi.org/10.1038/s41586-020-2941-1; https://doi.org/10.1038/s41467-019-12872-5

Gene markers (6):
AQP1 EHD3 EMCN FLT1 HECW2 PLAT

Protein markers (1):
AQP1

Located in: glomerular capillary endothelium
